# Chandler's syndrome

Organism: Homo sapiens
Source: Enrichr library Rare Diseases AutoRIF Gene Lists
Set type: genes associated with a disease
Resource: https://amp.pharm.mssm.edu/geneshot/

Genes (18):
- MBP (myelin basic protein)
- FUS (FUS DNA/RNA binding protein)
- TGFB1 (transforming growth factor beta 1)
- CYP1B1 (cytochrome P450 family 1 subfamily B member 1)
- CAD (carbamoyl-phosphate synthetase 2, aspartate transcarbamylase, and dihydroorotase)
- FOXE3 (forkhead box E3)
- ZEB1 (zinc finger E-box binding homeobox 1)
- MAK (male germ cell associated kinase)
- TTPA (alpha tocopherol transfer protein)
- VIP (vasoactive intestinal peptide)
- SLC4A3 (solute carrier family 4 member 3)
- ACTA2 (actin alpha 2, smooth muscle)
- CD1A (CD1a molecule)
- VSX1 (visual system homeobox 1)
- ECD (ecdysoneless cell cycle regulator)
- FAU (FAU ubiquitin like and ribosomal protein S30 fusion)
- TCF4 (transcription factor 4)
- COL8A2 (collagen type VIII alpha 2 chain)
